Organism: Homo sapiens
Source: Harmonizome dataset DISEASES Text-mining Gene-Disease Association Evidence Scores
Set type: disease
Association: gene-disease associations from automated text-mining of biomedical literature
Measurement: association by text-mining

Genes (26):
GZMK, PKD2L1, FLNA, FBLN5, IL22, CD4, EXTL3, CX3CL1, MAPK1, HLA-DRB4, IL15, HSPG2, C4A, TRAC, IVL, TNFRSF1B, FLG, CD68, IFNA1, SCARB2, CD36, GZMB, CD79A, ACE, SCARB1,
HLA-DRB1

Gene set: pityriasis rosea
